Myotis albescens: curated Gene Ontology annotations
Source: UniProt-GOA
Evidence codes: ISS sequence or structural similarity

mitochondrial inner membrane (cellular component, GO:0005743)
- MT-CYB (Cytochrome b): located in, ISS
